Organism: Xenopus tropicalis
Source: Xenbase phenotype annotations

Genes whose perturbation gives this phenotype (1):
- rapgef5 (Rap guanine nucleotide exchange factor 5): mRNA injection PMID:32986719

Phenotype: abnormal eye
Abnormality of eye.
Identifier: XPO:0100185
Synonyms: abnormality of eye
